# GOBP_TRANSCRIPTION_PAUSING_BY_RNA_POLYMERASE_II

Organism: Homo sapiens
Source: MSigDB 2026.2.Hs, GO biological process

transcription pausing by RNA polymerase II

Members (6):
NELFA, NELFB, NELFCD, NELFE, SUPT4H1, SUPT5H

Exact source: GO:0160239
